sem-2 (Transcription factor sem-2)
Caenorhabditis elegans, GTRD 18.06

Method: at least one ChIP-seq meta-cluster of the factor in the promoter, -1000 to +100 bp from the transcription start site

Bound genes (47):
- D1046.t1 (tRNA)
- C05D2.17 (ncRNA)
- T03F7.8 (ncRNA)
- ZK994.t2 (tRNA-Lys)
- W03C9.9 (ncRNA)
- C51F7.4 (ncRNA)
- spcs-3 (Signal peptidase complex subunit 3)
- C51F7.3 (ncRNA)
- H09I01.2 (ncRNA)
- F36H1.17 (ncRNA)
- D1046.11 (ncRNA)
- Y23H5B.10 (ncRNA)
- ZK994.7 (ncRNA)
- C37A2.t1 (tRNA-Cys)
- R01H5.t1 (tRNA-Thr)
- T06C12.16 (ncRNA)
- uncp-18 (Syntaxin-binding protein 1)
- R01H5.2 (ncRNA)
- ears-2 (Nondiscriminating glutamyl-tRNA synthetase EARS2, mitochondrial)
- F57F5.t1 (tRNA-Ile)
- D1046.6 (ncRNA)
- C05D2.16 (ncRNA)
- T03F7.14 (ncRNA)
- C53C7.t2 (tRNA-Ser)
- C53C7.t1 (tRNA-Ser)
- ZK484.9 (ncRNA)
- ZK484.10 (ncRNA)
- 21ur-13979 (ncRNA)
- F17H10.t1 (tRNA-Gly)
- gcy-33 (Soluble guanylate cyclase gcy-33;guanylate cyclase)
- B0334.12 (ncRNA)
- C46C2.8 (ncRNA)
- F38E11.14 (ncRNA)
- twk-5 (Potassium channel domain-containing protein)
- ZK265.10 (ncRNA)
- F57F5.7 (ncRNA)
- mir-51 (ncRNA)
- K12H4.5 (uncharacterized protein)
- Y23H5B.7 (pseudo)
- H09I01.4 (ncRNA)
- T02E1.9 (ncRNA)
- T27A3.9 (ncRNA)
- wrt-3 (Warthog protein 3)
- cpr-9 (Peptidase C1A papain C-terminal domain-containing protein)
- F17H10.8 (ncRNA)
- sre-23 (Serpentine Receptor, class E (Epsilon))
- T27A3.12 (ncRNA)
